Organism: Homo sapiens
Source: Rat Genome Database disease ontology annotations
Evidence codes: EXP inferred from experiment; IAGP association of genotype and phenotype

Genes annotated directly (13):
- BAG3 (BAG cochaperone 3): EXP from CTD
- BICD2 (BICD cargo adaptor 2): IAGP from ClinVar PMID:23664116
- DES (desmin): EXP from CTD PMID:20718792; IAGP from ClinVar PMID:14724127; IAGP from ClinVar PMID:16376610
- DNM2 (dynamin 2): IAGP from ClinVar PMID:25741868
- DNMT1 (DNA methyltransferase 1): IAGP from ClinVar PMID:17576681
- GYG1 (glycogenin 1): IAGP from ClinVar PMID:17576681
- HSPB8 (heat shock protein family B (small) member 8): IAGP from ClinVar PMID:25741868
- KY (kyphoscoliosis peptidase): EXP from CTD
- LAMA2 (laminin subunit alpha 2): IAGP from ClinVar PMID:28492532
- LDB3 (LIM domain binding 3): EXP from CTD; IAGP from ClinVar PMID:23861362; IAGP from ClinVar PMID:28492532
- PYROXD1 (pyridine nucleotide-disulphide oxidoreductase domain 1): EXP from CTD
- SCN11A (sodium voltage-gated channel alpha subunit 11): IAGP from ClinVar PMID:25741868
- SYNE1 (spectrin repeat containing nuclear envelope protein 1): IAGP from ClinVar PMID:25741868

Further genes annotated to more specific terms (27):
LOC126806421 FLNB-AS1 SVIL LOC126806422 LOC126806426 LOC126806424 MYL2 LOC126806427 FLNC GTF3C5 LOC129935184 LOC126806430 LOC126806423 LOC126806428 UNC45B FLNC-AS1 FARS2 MYOT TTN FLNB LOC126806425 SFTPC CRYAB LOC126806432 CHCHD10
TTN-AS1 LOC126806429

Disease: myofibrillar myopathy
A myopathy that is characterized by slowly progressive muscle weakness that can involve both proximal muscles and distal muscles.
Identifier: DOID:0080307
Synonyms: myofibrillar myopathies
Parent terms: is a congenital structural myopathy; is a myopathy
Child terms with annotated genes: infantile-onset myofibrillar myopathy 12 with cardiomyopathy (2); myofibrillar myopathy 13 with rimmed vacuoles (1); myofibrillar myopathy 1 (5); adult-onset myofibrillar myopathy 2A (1); myofibrillar myopathy 3 (2); myofibrillar myopathy 4 (1); myofibrillar myopathy 5 (4); myofibrillar myopathy 6 (1); myofibrillar myopathy 7 (1); myofibrillar myopathy 8 (1); infantile-onset myofibrillar myopathy-2B (1); myofibrillar myopathy 11 (1); myofibrillar myopathy 9 (14); myofibrillar myopathy 10 (1)
